Myef2 (myelin basic protein expression factor 2, repressor)
Mus musculus, TFLink, small-scale evidence

Targets (1):
- Myl2 (myosin, light polypeptide 2, regulatory, cardiac, slow): inferred by curator [TRRUST]; PMID 29087512, 8589760
